# Synucleinopathy (part 2 of 2)

Organism: Homo sapiens
Source: Harmonizome dataset DISEASES Text-mining Gene-Disease Association Evidence Scores 2025
Set type: disease
Association: gene-disease associations from automated text-mining of biomedical literature
Measurement: association by text-mining

A neurodegenerative disease that is characterized by the abnormal accumulation of aggregates of alpha-synuclein protein in neurons, nerve fibres or glial cells. (Human Disease Ontology, DOID_0050890)

Genes, continued:
ARHGAP27, NR2E1, MAPRE3, UBE2E3, SCN11A, TK2, PMEL, NELFCD, ADI1, GATA1, GPC1, GRK1, TNRC6A, CRMP1, TIRAP, AGPS, DCTN2, FEN1, MGRN1, MMP12, RABEP1, SLC8A1, CAMP, NR3C2, AGO1,
PSMA7, ARPP21, PTBP2, KCNJ3, SLC38A5, OLFML3, POU3F3, MAP3K7, SPPL2C, FASN, SLC6A12, PIEZO1, ATP1A2, DPYSL3, MDM4, ZDHHC17, ODC1, SYNE1, INPP5F, PDHB, KLK3, KIF1B, RAB33B, BAP1, IL2RA,
UGT1A1, CDKL5, TET3, NRBF2, MYRF, CLDN2, YAP1, USP5, WNT2, HIPK2, MMP8, PDE1C, IFNA17, MELTF, PNLIP, SLC11A1, CCL21, BCR, S1PR3, PCSK1N, ENTPD8, PLSCR3, STAM, RGS5, PTGER1,
DEGS1, TRIM11, NPY2R, UBE4A, TERF1, ADH1C, LACC1, TNPO1, TENM4, GDF1, SLC22A1, TIAL1, STX7, ALPG, SGPL1, HPX, DAPK2, RGS17, STK24, MICOS13, COX6C, FBXO32, BSG, SCO2, PPP1CC,
DDX3X, KCNQ3, DAGLB, ALDH5A1, HTR1E, HMGCS2, BSCL2, PPAN-P2RY11, FUT4, UQCR10, SLC16A3, TAC3, CUX2, FST, ANKZF1, TUBB1, HAAO, POLG2, COMMD3-BMI1, METTL14, BMI1, CD24, COQ5, TNFRSF10A, MTIF3,
CERS2, PSMB10, DRAM1, RPS18, ASIC3, NTNG2, MAP3K3, PSME1, PPP1CB, CEL, GADD45G, PDCD4, ZFYVE26, ITCH, RABGEF1, UGT8, ZNRF1, BRD4, NDUFB6, SERPINF2, SLC5A1, TNFRSF11B, TSC1, MAFF, SYVN1,
DNAJB4, SEC16A, ECHS1, SENP5, CAMK1, SIAH3, GABRG2, STAP2, CD69, CASP5, AAK1, SEMA4D, SDC3, DTNBP1, GDI2, RGS16, RGS12, FOXO6, PXN, RAB21, ERBB3, FPR1, PTPRD, BID, DUSP6,
PHF6, MAP2K5, AKAP5, ELOVL5, CXCL13, PIR, FABP4, GCK, FECH, RUNX1, BAK1, SLC1A4, JPH3, NOP56, PPY, DPP10, SLC9A1, APH1B, RGS11, NFS1, UQCRH, GHRH, RAD51, AOX1, PNKP,
CHAC1, SUMO3, ITGAL, PTCH1, TRIM8, PSMD9, STK32B, UBE2M, KCNQ1, LOC112694756, PTGDR, SIL1, DNAJC11, ZFYVE27, ASPA, GTPBP2, CIITA, UGT1A8, UGT1A7, NFATC3, PILRA, PELI1, TRIM9, SLC31A1, ARIH2,
SLC8A2, RNF5, PRMT1, CHEK2, PNPLA2, ATP5MC1, HGFAC, ALOX12, AARS1, UBE2G2, APLNR, TMEM59, BEST1, LIG3, TANK, SP8, GABRB2, TEK, TRIM21, SCN5A, MACF1, RRN3, PLAUR, COX6A2, CPE,
PAX2, CCL7, ARHGEF7, USP6, ABAT, LPAR1, RRAGC, ADCY8, CRHR2, FTMT, CYP7A1, TSPAN16, CTSA, EFCAB6, CNDP1, PLIN1, SSBP1, PDXK, HNRNPU, CALHM1, CHGA, CHRNB2, GRPEL1, RNF4, BAD,
ARL8B, NPHS1, CAMK2D, NTSR2, AOC3, CCS, PDP1, LYZ, VPS11, CCKAR, STAT2, DAPK3, MAP2K6, MS4A4A, IFNGR1, HTRA1, QPCT, HLA-DQA1, GPRIN3, RAB43, PIAS1, MMP14, CYP27B1, SCARA5, UBIAD1,
ATAD3A, MBTPS2, S1PR5, ATP5PB, PDX1, P2RY11, AASDH, MMP7, LONP2, PLXNA4, KCNIP3, QKI, SLC6A6, SIM1, PGR, PHC3, SNX17, PFKFB3, NISCH, FH, MTFP1, KLF2, DCAF11, NAIP, SELENOW,
EFHD2, CHMP2A, XRCC5, TCERG1, GADD45B, PLAU, TGFBR2, TRIL, CTSG, ATP2A1, ROBO2, LIPE, CALCR, SLC13A5, HLA-C, TKT, MARK4, GNPAT, MAP4K4, MNX1, BSN, STAM2, ARHGDIA, GIPR, MT1G,
RPS4Y1, FGA, ENTPD3, NNT, RNF11, RCVRN, ATP5F1E, PISD, BMP6, UBE2W, ACTG1, RAG1, PPP3CB, PSMD2, MX1, BIRC3, RGS20, PDK2, ZNF598, KCNN2, BAIAP2, SGSH, RPS6KA5, CCL22, UQCRB,
NPS, MGMT, ADH1B, NME4, CNGA1, RASD1, GM2A, HSD17B4, CTNND2, UBR4, AXIN2, VEGFC, ATG4A, BTK, POU2F3, LHX8, PFKM, MYCL, SP6, PGRMC1, GPM6A, IFNA13, SLC17A5, SLCO1A2, APPL1,
SOX11, GPR119, ERP29, ABCD3, MAGED1, RPL11, CSN2, COQ4, PSMA2, RFC1, NONO, EPN3, DNASE1, MDH2, ANXA11, CCND2, EGR3, APOC2, IFNA4, F8A2, HNRNPD, PSMD7, TRPM4, SP9, SIGLEC1,
PEX13, RPSA, DOP1A, PNP, RORB, HNRNPH1, BRCA2, GABRA2, TTN, RAB18, PPME1, PPIB, GNB5, KCNJ9, HAPLN2, PGD, IDS, CHMP4A, RGS18, CSNK1A1, CBR1, TMED10, LCLAT1, IL1R2, GSDME,
COL1A2, SLC29A1, TNKS, IRF5, ACSS1, ADCY1, SERPINA5, ERCC1, CDC20, RAB26, BHLHE40, APCS, LIFR, UBE2J1, OLR1, CHRFAM7A, VASP, CSPG4, MAP3K1, ARHGEF28, SUMF1, SLC15A1, RNH1, WNT4, ZNF134,
CASK, PNKD, TRPV6, RGS21, PSMB1, NOTCH2, HSPA1L, EPHB1, ZDHHC8, JAG2, UNG, HMGCS1, OXCT1, VPS41, SMARCA4, SAT1, YTHDF1, PRSS3, NPAS3, KCTD7, DBI, TRIM17, WASL, SMG1, PITX2,
MCUR1, USP2, MSMB, TAAR2, TMSB4X, SMAD9, YOD1, UBR2, ALK, VCAN, GSTA1, COL18A1, ACBD3, TKTL2, VPS35L, CFB, FLNC, CLSTN1, WRN, ZFP36, G6PC2, MBTPS1, SYNJ2BP, ATG9B, ZBTB16,
CCZ1, GIPC1, TDG, BASP1, CNPY1, CASR, ESRRG, IFNA5, PDE2A, SMAD7, IFNA6, SP7, HSPH1, SLC16A4, ATP6V1H, RGS13, ATP6V0C, KTN1, PCDH11X, ADIPOR1, VHL, PRKD3, HEPH, WASF2, B4GALT6,
MDK, SH2D1B, SLC38A9, UBA6, PDCD6, ETV2, TRIM16, ANGPT2, VPS4B, ITGAV, EFCAB11, FOXM1, EFS, EFNA3, CLEC3B, IL7R, PF4, TUBA8, AP2A1, SMOX, LHX2, ZKSCAN7, PDCD1, PBX1, NME8,
SOX17, MBNL3, IFNA14, FBL, OTULIN, ADGRL3, IFNA21, GPR78, SDC1, ELAVL2, FEZ1, GAS1, PNPLA6, SLC41A3, RPL22, PSMD12, EDNRB, CHRM3, PEA15, NUMBL, NEGR1, GLRX3, PABPN1, GAST, PPP2R5D,
ATP2B4, IFNA16, ITGA8, KIAA0753, MAFK, HBD, ETFA, SUV39H1, IFNA7, IFNA10, OTUD7B, PTCD2, IFNA8, H2BC5, YTHDF2, ZKSCAN3, ABCA2, FOSL2, PAK4, PDE1A, G6PC3, CCZ1B, MBLAC1, SOX3, VSX2,
SLC22A2, DDRGK1, PUM2, GNE, GNRHR, AP2M1, DLGAP4, PLA2G7, HLA-G, RGS14, FAM120B, GABPA, IGSF9B, HNRNPA3, GRP, SERF1A, PGAM1, GPR158, STING1, UNC5C, GABRB1, ASAH2, ERC1, KCNIP1, LMO3,
CRYM, DCN, KCNK13, NDUFA3, SELPLG, ITGB3, MYCBP2, ATP2A3, RAD23A, MEIS1, NDE1, NHLRC1, DHCR7, GOLGB1, DBX1, TOP2A, KDM6A, H2BC9, TAAR6, PRKD2, EBF1, ARRDC1, HCRTR2, GLUD2, CNOT1,
MLN, GPR39, SEMA7A, PPRC1, TKTL1, TCF7L2, PARP2, CNTN6, H2BC14, ZEB1, APOC3, TIMM50, DNMT3L, PRKCE, SEPTIN3, SLC7A1, UGT2B7, SELENOS, MARCHF7, DYNLL1, P2RX6, P2RY14, SEC22B, F9, TNFSF12,
SOS1, UBA2, ARPP19, TRIM2, PAX3, GFRA4, MUC1, NPPB, ABCC4, KLK1, FAM107B, NDN, TOP1, DPYSL5, XPNPEP3, SEC13, TRIM63, SLC25A6, H2BC12, CLINT1, CNTNAP4, RBPMS, YARS1, HAVCR1, MKRN2,
RNF216, DLL1, PAWR, PDE7B, MS4A6E, POMP, SORCS3, FZD3, TRPM3, PIK3R1, SELENBP1, SKOR1, CD276, LCMT1, PLD1, SIAH2, SIN3A, SYNPR, SATB1, ARHGAP26, IL4R, SHMT2, PSMA1, IL17RA, GJB2,
PPFIA3, MEST, ICAM5, TCF3, PON3, NR0B2, ABHD12, USP1, H2BC3, H2BC17, SPTBN1, PURA, HMGA2, CRYGS, SLC22A8, ATP5ME, HMBS, OSM, MT1X, CPT2, GABRA5, PTX3, IFIT1, NUB1, BIN3,
UGGT1, SLC39A12, PRKAA1, GABRA4, H2BW2, CHMP5, GCGR, CD27, NFKBIZ, CNTNAP1, AP2A2, DLGAP2, KCNA4, ORM1, AFP, RAD50, CUL4B, BBOX1, CYP24A1, BAG4, PAEP, ECHDC3, NOS1AP, CPT1C, IFNAR2,
MBL2, H2BC11, CTSH, PROS1, UBE3C, PSD, AURKB, RAB9A, PCBP2, CYB5B, ATAD1, USP33, NPEPPS, MTERF1, SFXN5, FOLR1, GDA, PRRT2, SEMA3F, HSPA6, NGLY1, TPCN1, RAN, CTBP1, MAP3K10,
GHR, AQP1, NDUFAF3, IL10RA, S100A4, F2, CCT2, CCRL2, RBPJ, ACP5, H2BC15, BMPR2, RARS1, FBXO47, DNAJA3, TRPV3, AP1G1, ELOVL4, H2BC13, ATF6B, CH25H, CLK1, SKP2, OPRD1, NAAA,
FUT2, MXRA8, POU3F4, OTX1, ATP1A1, KHDRBS1, TUFM, AUTS2, STEAP1, S100A8, BLOC1S1, TCF15, SPTB, ERN2, NDUFC1, MEIS2, GH1, NEUROG3, TRANK1, PEX2, CD46, MYOG, ACSL1, MAP6, CCL17,
NTNG1, HNRNPH2, SNAI2, VPS18, YTHDF3, APBB2, DACT1, TGM1, GIT1, CIRBP, SLC14A1, HVCN1, TNNI3, IMPA1, NUCB1, NOXA1, RAG2, ILK, SLC9A6, SYNCRIP, RBMX, SLC30A4, NR1H3, ANXA6, LYPLA1,
SNX4, APEH, HCAR1, RNF146, TIAM1, PRMT5, FAR1, CIDEB, DDHD2, ETS1, FLNB, RNF168, NTHL1, CERK, WDFY1, TLN1, MRRF, FFAR4, IRF4, ARSL, SLC38A1, CYSLTR1, ASIC4, BHMT, CHRNB4,
HAPLN4, PEX3, PHACTR2, RB1, HIF3A, CREM, FOLH1, SEC24B, FLT3, FKBP2, MICOS10, UBTF, RASGRP1, SESN1, CLCN7, TUBA3D, WWOX, KLF9, ADH7, WASF1, MAPK6, GBE1, KCNC4, POLR2A, CYP11A1,
ADD2, SQOR, FKBP1C, LARS2, PEX7, LINGO4, UBA52, UPF1, PIK3C2A, DNAJA2, CCR6, RPS5, CYP2C8, H2BC4, FBXO41, CTBP2, SAE1, SLC39A1, RBM3, ROBO1, TIMD4, SLC41A2, H2BC18, RPL12, SPTBN4,
MAP2K7, CUL2, MFSD8, GPR50, EPB41, UGT1A9, AGK, PGF, TFF3, SEMA4F, BGN, CTSV, DOCK1, KCNN1, CDH13, MCAT, STON2, COPB1, PRDM16, LYVE1, LY86, GJC2, IL13RA1, RGN, ATL2,
MAFB, ADM, SLC25A19, SETDB1, PCMT1, NALCN, CCL1, MUTYH, NCALD, SEMA3C, ADGRB1, PRR5, LARS1, SEPTIN7, PEX5L, TBX1, BLVRB, SDHD, NR2F2, HES3, DDX3Y, SEPTIN1, SLC17A9, ALKBH1, LGALS8,
TAF15, VPS28, CYFIP1, PDIA6, ATG2B, CXCL16, SOCS2, CTSE, LRRC4C, CREB3, NR2F1, CLCN3, SCGN, WNT7B, RIMS2, EIF4B, SLC38A2, CTCFL, ATP6V0D1, CSNK1E, PTPRN2, PROX1, H2BW1, TXNL1, OCRL,
MGST1, ATP1A4, ADH6, TIMM8A, SLC26A3, PI4KB, TNFRSF11A, TNFRSF25, TRIM27, BCKDK, HOXB8, HOMER2, GLI3, TNKS2, ATP2C1, FZD9, PEX19, VTA1, USP18, THBD, RBCK1, TIMP3, SDC4, FGFR2, TUBA3E,
BCL3, RAB24, COX15, NUP42, ADRA2B, GFM1, CYP7B1, GSTM3, ANKRD50, SLC10A4, CORO1A, SRSF2, PTPRS, CNTN5, DNA2, ATOH1, NCOR2, ATP6V1E1, CTNNA3, CLIC1, NSUN2, SLCO1C1, PRSS36, EDN3, LRTM1,
MARVELD2, P2RY1, RRAGA, MYO5B, BRD2, KCNK1, MAP3K9, RGS7BP, STARD3, TRIM3, SLCO2B1, DGAT1, UBR5, RHOB, SNRNP70, SLC25A11, MCUB, MARS2, AQP9, FCGRT, CXXC1, CYB5A, ORM2, EMP1, PSMA4,
SP4, UBA7, CYP51A1, USP40, H2BC1, SNAP47, COMMD1, DAG1, TG, DFFB, LCMT2, ADCY3, SCO1, LCN1, CXCR1, SLIT2, EFNA1, CCPG1, GPR143, ACTN1, ACYP1, NFKBIB, ALOX5AP, MAN2B1, WTAP,
PNPT1, RBM15, TRIM31, AVPR1A, SLC25A39, HOXA2, IGFBP1, NUMB, DSPP, NR1I3, PSMB2, IGBP1, WWP1, JAK3, NFAT5, P4HA1, TIMM23, IDH3A, DHRS11, CDIP1, CHRM5, IRX6, IFIT3, PNPLA8, NPY1R,
CCL18, ITSN2, GRB10, DYRK2, PSMC5, RER1, FLT3LG, ID4, ACOD1, SYNM, SHPK, GABRA3, YTHDC1, ADORA2B, AK7, CHRNA3, BDH1, BCAS1, SGMS1, CAPNS1, DNER, CAMKV, SLC31A2, ACADL, HSD3B7,
PLIN3, PODXL, SIGLEC11, EPCAM, AURKA, NAPA, SEC24C, NFE2L3, CLTB, WWP2, IGFBP7, UFM1, CAMK1D, RTN2, SERPINH1, CADPS, UBE2E1, TEX264, ACTN4, PLD6, GNB1, BUB1B, BIRC6, GOSR2, MUSK,
EHBP1, SLC25A1, TNFRSF12A, GNA13, ACRV1, FBXL5, SLC22A5, EGLN2, COX7A1, TAAR9, TRIM10, NECAB2, KCNA6, COL25A1, STX8, SMURF2, SPART, CTNNA2, XCR1, MANBA, DLAT, SLC25A3, CRTC2, RAD23B, CDK5RAP2,
ASIC1, TXNRD3, ABCE1, PDK1, LRRC7, RCC1, PADI2, CHRNB3, SELENOK, ATP10D, SLC30A6, SLC25A46, NOXO1, HAVCR2, USP46, NEURL4, NRP2, IFITM5, RABAC1, MT1A, AHSG, CD22, EHD1, ATP6V1B2, GNAI1,
RAB31, CCL19, AQP3, STK16, PAOX, TUBAL3, CRX, LYNX1, ID1, ZNF77, CLPX, DKK2, GYPA, COL4A1, ADD1, TAAR8, DKK3, TRIM25, TSNARE1, TNFSF13B, TMEM11, FOXK1, NCDN, NOP53, KCNA5,
SERF2, TLR10, VPS36, IGF2BP1, CRYAA, PSME3, SOS2, MAP7, IMMP2L, PSMD8, PIAS4, COQ6, ADH1A, CARM1, BCL11A, CNOT4, HSPA14, TRDMT1, CETP, EXOC2, PLP2, HADHA, PLEC, PACSIN1, HNF1B,
USP4, UTY, GLIS1, ENPEP, RAP1GDS1, TPT1, ITGA2B, RPL8, KLHL1, PSMD3, CCL26, XPA, PSMC1, ADAMTS3, SRI, CDC16, ERI1, ACSL6, ZNF646, HOXB4, EIF1, FOXD3, SCN4A, PRXL2A, ACTR1B,
NRAS, ECSIT, ACSL5, ETHE1, DNAJB11, SRSF3, MYF5, IRX3, PROM2, TEF, LIPA, TMEM41B, PIP4P1, NEDD9, IL2RG, FBXW5, FDX1, CD209, NIPA1, GABRG3, PPP1R12A, DDOST, KCNJ4, MRS2, VEGFD,
MAP4, ACAT1, CORT, SLC5A8, HSH2D, TPPP2, SLC6A15, TLN2, NDUFB11, NFIX, DMTN, NAE1, ZNF804A, CHDH, FDXR, GSX1, KLRK1, CDK9, RPL19, SLC4A4, TFAP2A, NDUFAF1, VPS33A, NUPR1, SLC25A20,
ESRRB, ITGA6, PRKAR2B, ACACA, CERS6, ALAS2, PDP2, PLAA, TRIM41, WARS1, MTCH2, RASGRP2, SHBG, SLC30A9, FOLR2, HADHB, PAK1, HJV, EPHA5, TWSG1, DSCAM, SOAT1, ACER2, GPR32, PLPP3,
AQP7, KCNC2, TOMM40L, PDGFA, SENP6, ACIN1, IRAK3, ALDH4A1, GATA6, CCL24, NLRP4, IL6ST, LRRC8A, BDKRB2, PCSK7, EMD, PUM1, GGH, RRM2B, CA3, GLI2, NGEF, USP47, TECPR1, KCNK4,
SLC15A2, RNF14, KCNK10, ADAMTS4, ELP3, CRYGD, BMP8B, CUL4A, MAPK15, RNMT, ACP4, EPHA2, IST1, DOC2A, GH2, DDAH1, CCL8, HES1, HNRNPF, GSAP, RNF167, ADGRG1, PPP1R14A, HCK, GNPTAB,
EHBP1L1, ATP13A3, CALCA, RPL5, CDKN1C, NEU2, EPN1, CRTC1, NUCB2, H1-3, USP11, DNAJB9, GATM, ASPN, DYSF, DUSP5, ATP5MG, SORBS3, AOC2, MLXIPL, CYP3A5, HARS2, SGMS2, PIEZO2, HYPK,
ALYREF, SLC16A2, ABCC2, CREB3L4, IP6K2, EPHA3, PSMD1, SMAD5, ACAA2, SQLE, EFNA2, CCDC93, PLCB2, CSK, PPP3CC, RYK, HAND2, SFN, CCT5, NF2, ABCC9, HCN3, PLCB4, RPS2, COL3A1,
WNT10B, AREG, ZNF160, MVD, ALDH9A1, IBSP, MUC19, LRRN3, ITLN1, HECW1, EIF4EBP2, RNF7, DLL4, TSPOAP1, HNRNPL, IGFBP5, CD83, KCNH6, BMF, NDRG1, FOSL1, JMJD6, DERL1, LGR5, XPNPEP1,
OTUD3, LACRT, HDAC10, PRND, CACYBP, CDKN2B, OCM, TRAF1, BMP5, PMPCB, ATP6AP1, EIF4A3, ADAM9, ATP6V0A2, DDX6, RHOG, MYL2, AVPR2, HMGA1, RFK, GOLGA1, PGC, MYO5C, FCER1G, USP6NL,
DVL2, NAPRT, RNF8, SLC25A17, BIK, DSTN, SEC62, SEPTIN8, IL17F, UTRN, BCAT1, LCAT, EMG1, ITGA5, HTATIP2, RESP18, GAB2, EGLN3, GYPC, SULT1A1, ZRANB1, PCK1, KIFAP3, PTPA, PSMB4,
LAMP5, PLXNB2, PAX5, HSPA2, CHKA, KLF6, NMD3, GLRA1, FLT4, EIF5, DDO, CDK7, AP3B2, PCP2, UHRF2, FZD2, CDH8, HIPK3, SOX5, SLC22A12, MAP2K2, LPIN1, RAD51B, PTK7, EPM2A,
PML, MARS1, IFI16, CIB1, RBFOX2, TREML2, HMGCL, MTDH, SEC23IP, TIPARP, NUBPL, SMARCA5, ZIC4, BDKRB1, SERPINB3, CDH23, UHRF1, EDNRA, NDUFAF6, NOVA1, KMT2A, NR1H2, GGT5, PSME2, ABCB11,
POU4F2, SLC5A3, FAF2, CPT1B, ZNF503, NFIL3, ATP13A5, PGLYRP1, CNGA2, VAV1, PRPH2, RAB5C, NEK4, HSPB7, ETV1, OSBPL8, EXOG, NDRG2, CISD3, ZSWIM7, XRN1, ZMPSTE24, GPR65, THOP1, MT1M,
P4HA2, PPBP, PMP22, DARS1, GET3, NCOA3, ZC3H14, ALAD, GPI, CSE1L, CD2, CDA, MTNR1A, MAGI2, GSTA2, DIAPH1, VPS25, KRT18, ATR, HCFC1, TDP2, HLA-E, FERD3L, TPM1, EHD2,
ADIPOR2, INHA, MCOLN3, FGFR3, ADAMTS5, MIER1, IRF9, ST8SIA4, BCS1L, WNT11, RNF185, ATP6V1G2, PSMB7, LCT, MBOAT4, SUN1, TTC1, LBR, H1-5, RAB33A, PAM, PFKP, CCAR2, TACR2, GRID1,
ETFDH, KCNK9, MAP3K4, ROBO3, NAB2, ENPP2, SUCLG1, PPA1, KISS1, DLL3, SYNC, ACADVL, HSPB9, NGDN, CYP2J2, MINAR2, CHMP3, BCL6, UBL4A, CHI3L2, OXA1L, RPL7, DHX9, TNNT2, USP28,
CES1, TFEC, MYORG, PDXP, CALCOCO1, DGAT2, SNX14, DIO2, CEP290, GOSR1, MYO6, AFDN, CPEB3, GLRX5, CCL28, LGALS1, DR1, RPS3A, CEACAM5, H1-1, CFP, SPRED1, STAB1, S100A9, SLCO1B1,
RNF103-CHMP3, IQGAP1, NCKIPSD, CACNG8, RANBP17, SESN3, GTPBP1, USP20, HYI, GLP2R, UNC5B, NRL, ERP44, SEMA6D, GGT1, RAD18, GAMT, KLK8, FBXO45, FBP1, NMRK1, SERF1B, KHSRP, FRMD6, RRAGD,
AMBP, FAM171A2, PILRB, DPP7, FGR, LCP1, FSCN1, PEX16, ST8SIA3, HS1BP3, FKBP1B, EHMT1, TRIM6-TRIM34, PIK3R2, SFXN1, CDS1, ACY1, OPHN1, NRSN1, HBS1L, ORAI2, KYAT3, COX7A2L, RFX1, SSH1,
INSIG1, ZEB2, THAP11, GOLGA3, RRAGB, ACSL3, SEPTIN11, SFRP1, KIF3A, NT5C2, DOT1L, SNRPA, DAP, CARS1, NECTIN2, GLT8D1, TIPE1, SLC25A18, SMARCA1, SRGAP3, CADM2, ANP32A, NAA20, NAA25, GPD2,
DSTYK, SEMA6A, LRRC8B, RNASEH1, DLST, MRI1, GABRR3, MT1F, CDC25C, BCKDHA, CCDC22, ZNF219, CYP2C18, GULP1, SLC17A1, DDX5, DDAH2, ABCA4, KMT2B, CHMP1A, PEX11B, HEXB, TAL1, CCT7, ATP6V1D,
OPA3, FANCL, EXO1, GGCT, YIPF1, SERPINB4, KDM5D, RPL30, CD5, ARMS2, RSAD2, WDR45B, PPEF2, WSB1, SRSF6, ATF7IP, MAP4K3, SOST, ASS1, GALR1, ADH4, SLBP, TRHR, USP12, APBA1,
RHBDF2, SCAI, PQBP1, PDIA2, CYB5R3, MARK1, WDR48, MGARP, DOCK3, RPS17, CKAP4, BTNL2, CABP1, CSNK2A1, FGF23, PSMA6, MYOT, ID2, ELOVL2, XRCC4, CDO1, CDC25A, HIPK1, GNL2, MAZ,
TRIM5, FGB, RIMS3, GNG2, APOA4, DDR1, SUZ12, AHNAK, ITGAE, LTA4H, AZIN2, BET1, APEX2, PEX10, ZPR1, RO60, SEPTIN6, PTPMT1, ILF3, ERCC6, CACNA2D3, ALDH1A2, CACNB2, UGT1A3, ATE1,
TBX5, NLN, SELENOH, ERF, KLF7, MT1H, S100A1, YARS2, ABCB10, ATP5MF, GRK3, CACNA2D1, RAMP1, TREML1, DPYS, NECAB1, ATP13A4, CBLN2, GPR84, CMA1, CEND1, AKR1B10, PSMA3, COL6A3, RPS4X,
CHKB, IL1RAP, SLITRK3, XYLT1, PADI4, ACADM, LGALS9, LRG1, CD1D, TCIRG1, RPL9, HDAC7, MRPL40, CIZ1, RAD52, SIK2, DMPK, CBLN4, BARHL1, DOP1B, CYSLTR2, EFEMP1, PRKAA2, SOX4, CRABP1,
CARNS1, SLC39A7, PMPCA, PPM1G, SYT10, SUFU, AGO3, PSMA5, LHX1, TALDO1, BST2, B3GAT1, S100A11, CYP17A1, ABCA5, ARHGEF10, PTAFR, TIMM10, ID3, NT5C1A, SCAP, RRAD, INPPL1, SRGAP2, OS9,
DVL3, CA12, ATP1B2, MYH9, EPS15L1, OPN1LW, SYNGR1, RPS13, ELOVL1, ROMO1, FOLR3, PRTN3, PSMD6, ADCY6, EXOC6, MPG, CRK, PPT2, RPLP2, DNAJC2, PCK2, GLOD4, SLC13A4, IRAK2, SLC6A9,
SIM2, DYRK3, NMU, H2AZ1, FUBP1, EXT1, SPON1, COL4A2, DGUOK, KAT6B, MRPL58, NR5A1, ITGB5, RPS26, ATRX, COTL1, CACNB3, PACC1, RAB3GAP1, NMT1, SAMHD1, ACKR2, GNAS, PRKAB1, SIK1,
MSX2, MON1A, HTR3B, NCOA1, FZD5, NDUFB1, PLXNA3, MRPL24, PJA1, ELMO1, RHOQ, SCN4B, LSAMP, DCT, RPL3, RORC, FBXL16, TBC1D4, TNFSF15, XPNPEP2, MPC2, DBR1, MKNK1, P2RX5, MS4A8,
KPNA1, GPR42, PAFAH1B1, LYZL1, CLCN6, ST3GAL5, GDF3, SLC2A8, SRSF10, SLC4A1, PTGES2, NUP98, DFFA, FRS2, CYB5R1, CHMP6, PDPR, RFX4, TOPORS, SHKBP1, PEG3, WWC1, NUDT5, EPHX1, TRIP12,
ERLEC1, COQ8B, SCD5, SLC29A2, OTUB2, NAV3, PSAT1, RHBDL2, VPS53, NRIP1, CARS2, ATOH7, CACNB4, SSTR2, HBA2, PYCR1, THBS4, ITGA2, BCL2A1, KLF5, ARHGEF6, MCF2, PTMA, GPR4, CLDN4,
APOBEC1, CREB3L3, NFKBIE, RPS23, AMIGO2, OSMR, NCK2, COPZ1, METAP2, ACYP2, GALNT17, PSMB6, DYNC1I2, NLRC5, SLITRK5, FSTL1, ACVR1B, EHD3, TNFRSF19, CUL5, KCNAB2, PLPPR1, PHOX2A, ANXA4, PLS3,
RAP2A, LAMTOR1, GRK4, GABRD, KCNH1, KIFBP, FBXO15, DNAJC14, MMP24, PFDN5, OLIG3, LIPC, TMEM229B, UBXN6, GPC4, DCLK1, SULT1C4, SLC23A1, GAA, ME1, UGT2A2, TBC1D2, NUP107, ZC3H12A, CYP2R1,
RNF2, FLI1, EFNA4, CYP39A1, CAPN3, SNX8, EIF5B, PCLAF, IZUMO1R, B4GALNT1, ADARB1, TRPM6, MTRR, GABRG1, INPP5A, EIF2S2, CNDP2, LRFN2, SLC18B1, RCC1L, CHRNA2, ACTR10, DDX4, SGTA, SULT1B1,
MRTFA, CDC42EP3, AIRE, EPS8, IFIT2, CYB561, TOX3, DUSP18, PDC, STX12, ATP5MC2, KIF21B, GRINA, CACNA2D2, UGGT2, POSTN, ATP6V1G1, RIPK4, SUCNR1, DDHD1, APC, TWIST1, NEU1, TAS2R38, ACTA1,
MTMR2, KPNA6, USP32, KIAA0319, TGFBI, ZDHHC2, TMEM212, TIMM21, NOTCH4, NID1, CYS1, CAND1, GALR2, DYRK1B, SYT13, ZFP42, FRZB, VPS37A, ASNS, ATG16L2, PPP2R3A, PLXNB1, ANKRD27, OTUD5, CNBP,
CERS4, BAG6, PEX11A, ANKRD23, GUK1, INSRR, RAB34, EDN2, CTF1, S1PR4, ABCB7, MCTP1, BTF3, RASGRF2, PGLYRP2, AFF2, RNF112, CCL23, KIF17, AGTPBP1, TNK2, NR0B1, SRPK2, MPC1, THRA,
HNRNPAB, UBE2J2, CSH2, BRCC3, TAB3, TMPRSS6, CCKBR, HTR4, PPP1R3C, KDM5C, FBXO27, SEPTIN14, PCSK2, ANO10, SLC52A2, DUSP22, ONECUT2, CGN, TRAF5, COL2A1, SLC22A11, SCN1B, ACAA1, ZAP70, TRIM47,
REG3G, RUNX3, ATP2B1, METAP1, DENND4A, FADS2, IGF2BP2, UBE2H, SLC30A8, EIF2A, CHRNA9, LACTB, BMP8A, SUCLA2, LYRM4, SLC4A10, TAS1R3, SRPK3, GSTM5, CPNE5, PRKAG2, TVP23A, TBCE, ATRN, ASTN2,
RBSN, GABRA6, RRAS, SCG3, IRF6, PI4K2A, GMPS, SYT17, FKBP6, IFI30, SLC30A2, AZGP1, SOX8, CDC50A, NPTN, S100A12, NDUFAF4, RBBP4, OAT, FRMD4A, TMEM192, ALAS1, MCIDAS, EIF3E, C1QBP,
GRAP2, FDPS, PTPRB, HADH, ABCA8, ACER1, EIF3B, LTB4R, SENP7, TIMM9, LCORL, FBXL2, GAPVD1, GDF2, PPP1R17, ACTA2, PRKAR2A, CHRNA1, VTI1A, PSPC1, DNAJB5, NLRP7, CD109, CR1, PKN1,
MAPK4, ACKR1, SLC28A2, PTPRQ, TSBP1, CDC5L, ALOX15B, KIF1C, KCNB2, PLIN4, KDELR1, LHCGR, SUOX, GGPS1, MGST3, CHL1, BACH2, CELF4, CELF2, ADD3, ACVR1, RAB39A, NAA15, PEMT, ANKS1B,
ACTN3, LIAS, UGT2B10, ICAM2, PLS1, MCOLN2, NME1, PPFIA1, PLAGL1, SOX21, MDC1
